Organism: Homo sapiens
Source: Human Phenotype Ontology gene annotations

Genes with this phenotype in their diseases (5):
- APOA1 (apolipoprotein A1): (OMIM:620657, 3/3)
- IL31RA (interleukin 31 receptor A): amyloidosis, primary localized cutaneous, 2 (OMIM:613955)
- B2M (beta-2-microglobulin): Variant ABeta2M amyloidosis (ORPHA:314652, occasional)
- POLA1 (DNA polymerase alpha 1, catalytic subunit): X-linked reticulate pigmentary disorder (OMIM:301220)
- OSMR (oncostatin M receptor): amyloidosis, primary localized cutaneous, 1 (OMIM:105250, 16/16)

Further genes annotated to more specific terms (2):
- RET (ret proto-oncogene)
- NLRP1 (NLR family pyrin domain containing 1)

Phenotype: Cutaneous amyloidosis
The presence of amyloid deposition in the superficial dermis.
Identifier: HP:0012309
Parent terms: is a Amyloid deposition by anatomical site
Child terms with annotated genes: Cutaneous lichen amyloidosis (1); Cutaneous macular amyloidosis (1)
